Organism: Macaca mulatta
Source: Gene Ontology annotations
Aspect: cellular component
Evidence codes: IBA biological aspect of ancestor; IEA electronic annotation

Genes annotated directly (2):
- METTL1: part of, IBA
- WDR4 (WD repeat domain 4): part of, IBA; IEA

Genes annotated directly: part of, IEA (10):
- HSD17B10 (hydroxysteroid 17-beta dehydrogenase 10)
- METTL6
- THUMPD3 (THUMP domain containing 3)
- THUMPD2 (THUMP domain containing 2)
- TRMT10C
- TRMT11
- BUD23
- ALKBH8
- SARS1 (seryl-tRNA synthetase 1)
- TRMT112

Further genes annotated to more specific terms (3):
TRMT6, TRMT61A, TRMT61B

GO term: tRNA methyltransferase complex
A multimeric protein complex involved in the methylation of specific nucleotides in tRNA.
Identifier: GO:0043527
Parent terms: is a methyltransferase complex
Child terms with annotated genes: tRNA (m1A) methyltransferase complex (3); tRNA (m2G10) methyltransferase complex (2); tRNA (m7G46) methyltransferase complex (2)
